Set: chloride transmembrane transporter activity (GO:0015108)
Species: Drosophila melanogaster
Database: FlyEnrichr library GO Molecular Function 2018
Set type: genes annotated to a Gene Ontology molecular function

Genes (19):
alka, Best1, Best2, Best3, Best4, CG3638, CG6927, ClC-a, ClC-b, ClC-c, Clic, GluClalpha, HisCl1, Nha1, ort, pHCl-2, Prestin, SecCl, tty
